Transcription factor: ZNF264 (zinc finger protein 264)
Species: Homo sapiens
Database: ChEA3 tissue library, adipose
Content: genes co-expressed with the factor in samples of this tissue

Co-expressed genes (300):
MPV17L, AGO3, MDM4, ZNF814, NRDE2, CCDC30, ERVW-1, KMT2C, DDHD1, ALMS1, SMAD2, ZNF471, ASH1L, USF3, LPP, SHPRH, ZNF347, ZNF587, ZNF292, SLFN12L, TPH2, BAZ2B, RP11-124L9.2, CAPS2, SMG1,
AKR1B15, CFAP69, VPS13B, EFHC1, ADAM32, KMT2A, FBXO15, ZNF429, BDP1, VPS13D, UTRN, ZNF611, CHD9, CHP2, TCAF2, MTRFR, ALG11, HELZ, POTEC, RDH16, NF1, MYCBP2, ACSM2A, GADL1, CCDC169,
GALR1, FBXL20, HERC1, B4GALNT2, PLEKHA5, TTC34, FCRL5, BLTP1, MYLK3, RP11-536C10.3, ANKRD36B, FBXL2, RP11-646I6.3, RP11-9J18.1, INO80D, MCM9, CPLANE1, RP11-386I23.1, TIGD1, C4BPB, BRD10, KCNV1, HECTD4, CFLAR, XRCC2,
CLASP2, CTD-2554C21.2, NOPCHAP1, MBD5, ZNF670-ZNF695, KDM5A, AKAP9, ZBTB37, TUT4, ATF7IP, PCM1, AC008072.1, ZNF493, IGFL4, RP11-484L7.2, GLB1L3, PHC3, CYB5R4, FGF13, CYB5R5, LRIG2, ZSCAN30, EYS, CEP350, PHF3,
UBN2, PRDM5, ELK4, EPPIN, ZNF141, RP11-188C12.2, NOTCH2NLA, CTCFL, ATAD2B, KANSL1, REL, KIF1B, CFAP251, NFX1, ZNF431, RP11-15J10.8, INO80C, ZNF236, SLC60A2, RP11-274B21.1, RBM28, MAGI2, SFT2D2, GIGYF2, VPS13C,
ZNF708, ZSCAN25, XRN1, GOLGB1, RP1-76C18.1, ZNF407, INTU, CCDC122, RP11-454F8.2, PDE6A, MAML2, LYST, ZFYVE26, DPY19L2P2, FMO5, SLC22A25, SYNE2, ZNF587B, ALPK1, ABI2, CLASP1, SERPINA10, TEX9, ZNF782, ZNF621,
KIAA0825, ZNF562, SPATA6L, ZNF91, PEAK1, UGT1A1, BCAS3, SSBP2, CSMD3, PRDM7, BRAF, TSEN2, ZNF470, KIAA2012, CCSER1, C12orf60, PCBD2, TULP4, CCDC171, WDFY3, SZT2, CHD6, SPDYE16, PLEKHM3, ASB4,
TAF8, NBPF9, ATP10B, CCDC144A, ZNF667, NPIPB4, ZNF675, DIP2C-AS1, MAK, LHFPL5, MLH3, KYNU, ZNF280D, RELL1, MED13, ACSM2B, ZNF585B, CRYBG3, DENND2C, TMEM236, GABPB2, CTD-2206N4.4, MED13L, PCDHB13, ZNF808,
RNF213, TCEANC2, EP300, ODF2L, PATE4, BOD1L1, RP11-203I2.2, ABCA6, NFAT5, SRD5A1, UNC80, BRWD1, AAK1, SPINK9, CCDC125, KMT2E, CYP46A1, EFCAB5, QTRT2, DRC8, CFL1P1, HSD17B2, OPRM1, RIF1, KANSL1L,
EFCAB6, ANKRD20A19P, SMG1P3, CNOT4, CDC42BPA, ARID1B, RABGAP1L, WHAMMP3, RP11-749H20.3, BPTF, NFIA, RP11-455G16.1, SPEF2, FRYL, MCPH1, POTEI, GAB1, SETX, TSPAN19, STK3, NIPBL, APLF, RPAP2, PUS7L, QSER1,
BIRC6, NPAT, ZNF549, SCAI, DMD, ABCC9, SPG11, HTRA4, HOOK3, USP34, ADGB, ZNF208, ZNF451, MAPKAPK5, WNK1, ZNF619, KLRD1, DGKH, SPATA31G1, KAT6B, MACF1, ZNF442, RP11-10O17.1, AVL9, RBMS3,
CEACAM8, BRWD3, GPATCH2L, ZNF714, EP400P1, MYORG, CBX5, ZC3H6, CCDC90B, NHSL2, ZNF791, PGBD2, DIAPH2, PCDHGA8, BTBD7, CDK12, NBPF19, UBR5, CSPG4P12, TFPI, SCART1, ZNF8, SECISBP2, ZNF552, TNFRSF9
